hyphal tip
Candida tropicalis MYA-3404, Gene Ontology annotations

The end, or tip, of a fungal hypha, where polarized growth occurs during hyphal elongation.

Identifier: GO:0001411
Parent terms: is a site of polarized growth; is a cell tip
Child terms with annotated genes: spitzenkorper (5); hyphal tip polarisome (3)
Aspect: cellular component
Evidence codes: IEA electronic annotation

Genes annotated directly: located in, IEA (34):
ABG1, ACT1, ARP3, BEM3, BNI1, BNR1, BUD2, BUD5, BUD6, CBK1, CDC10, CDC11, CDC24, CDC3, CDC42, CFL11, CRL1, CTRG_05269, CTRG_05626, EXO70, EXO84, KAR9, MOB2, MYO5, PRA1,
RAX2, RHO1, RSR1, SEC15, SEC3, SEC6, SEC8, SPA2, WAL1

Further genes annotated to more specific terms (3):
SEC2, SEC4, YPT31
